# regulation of transcription from rna polymerase i promoter

Organism: Homo sapiens
Source: Harmonizome dataset GO Biological Process Annotations 2015
Set type: biological process

Any process that modulates the frequency, rate or extent of transcription from an RNA polymerase I promoter. (Gene Ontology, GO_0006356)

Genes (21):
HEATR1, PPP1R15A, ATF4, FLNA, EIF2AK3, NUCLEOLIN, MED1, MACROH2A2, DEDD, BNC1, MACROH2A1, TFAM, POLR2K, RASL11A, UBTF, PHF8, POLR2L, ERBB2, DHX33, NOL11, UTP15

Link: http://amigo.geneontology.org/amigo/term/GO:0006356
